GOBP_REGULATION_OF_RAC_PROTEIN_SIGNAL_TRANSDUCTION
Homo sapiens, MSigDB 2026.2.Hs, GO biological process

regulation of Rac protein signal transduction

Exact source: GO:0035020

Members (38):
ALS2 ARF6 ARHGAP17 ARHGAP24 ARHGAP44 AUTS2 CADM4 CCL19 CCR7 CDKL5 CRK CRKL DAG1 DOK7 FNTA GABARAP GRB2 KBTBD6 KBTBD7 LAMA1 LARGE1 LRP4 MIR21 MIR29B1 MUSK
OGT PIK3CB PIK3CG RASGRF1 RTN4 SH3BP1 SNTA1 SOS1 SRC STMN3 TEK TNS3 WNT5A
